GO term: ribosomal small subunit biogenesis
Species: Xenopus laevis
Database: Gene Ontology annotations
Description: A cellular process that results in the biosynthesis of constituent macromolecules, assembly, and arrangement of constituent parts of a small ribosomal subunit; includes transport to the sites of protein synthesis.
Identifier: GO:0042274
Synonyms: ribosomal small subunit biogenesis and assembly
Parent terms: is a ribonucleoprotein complex biogenesis; part of ribosome biogenesis
Child terms with annotated genes: ribosomal small subunit assembly (2); maturation of SSU-rRNA (9)
Aspect: biological process
Evidence codes: IEA electronic annotation; ISS sequence or structural similarity

Genes annotated directly: acts upstream of or within, IEA (12):
- fcf1.S (FCF1, rRNA-processing protein S homeolog)
- ak6.L (adenylate kinase 6 L homeolog)
- mettl17.L (methyltransferase like 17 L homeolog)
- rcl1.S (RNA terminal phosphate cyclase-like 1 S homeolog)
- rcl1.L (RNA terminal phosphate cyclase-like 1 L homeolog)
- ak6.S (adenylate kinase 6 S homeolog)
- nob1.S (NIN1 (RPN12) binding protein 1 homolog S homeolog)
- bms1.L (BMS1, ribosome biogenesis factor L homeolog)
- nat10.L (N-acetyltransferase 10 (GCN5-related) L homeolog)
- imp4.S (IMP4, U3 small nucleolar ribonucleoprotein S homeolog)
- fcf1.L (FCF1, rRNA-processing protein L homeolog)
- ltv1.L (LTV1 ribosome biogenesis factor L homeolog)

Genes annotated directly: acts upstream of or within, ISS (13):
fbl.S, ngdn.L, nol6.L, pno1.L, rps24.L, rps27.S, rps3a.L, rps3a.S, rps6.S, rps8.S, snu13.S, utp15.L, wdr75.L

Further genes annotated to more specific terms (10):
- ddx52.L (DEAD-box helicase 52 L homeolog)
- ddx52.S (DEAD-box helicase 52 S homeolog)
- nol11.L (nucleolar protein 11 L homeolog)
- nol11.S (nucleolar protein 11 S homeolog)
- rpsa.L (ribosomal protein SA L homeolog)
- rpsa.S (ribosomal protein SA S homeolog)
- slx9.L (SLX9 ribosome biogenesis factor L homeolog)
- utp4.L (UTP4 small subunit processome component L homeolog)
- utp4.S (UTP4 small subunit processome component S homeolog)
- utp6.L (UTP6 small subunit processome component L homeolog)
